Organism: Danio rerio
Source: Alliance of Genome Resources disease annotations
Evidence codes: IEA electronic annotation

Associated genes (50):
- adcy9a (adenylate cyclase 9a): marker via orthology, IEA based on Adcy9 (Rno) | implicated via orthology, IEA based on ADCY9 (Hsa)
- bcl2a (BCL2 apoptosis regulator a): marker via orthology, IEA based on Bcl2 (Rno)
- chia.1 (chitinase, acidic.1): marker via orthology, IEA based on CHIT1 (Hsa) | implicated via orthology, IEA based on CHIT1 (Hsa)
- chia.2 (chitinase, acidic.2): marker via orthology, IEA based on CHIT1 (Hsa) | implicated via orthology, IEA based on CHIT1 (Hsa)
- chia.3 (chitinase, acidic.3): marker via orthology, IEA based on CHIT1 (Hsa) | implicated via orthology, IEA based on CHIT1 (Hsa)
- chia.4 (chitinase, acidic.4): marker via orthology, IEA based on CHIT1 (Hsa) | implicated via orthology, IEA based on CHIT1 (Hsa)
- chia.5 (chitinase, acidic.5): marker via orthology, IEA based on CHIT1 (Hsa) | implicated via orthology, IEA based on CHIT1 (Hsa)
- dennd1b (DENN domain containing 1B): implicated via orthology, IEA based on DENND1B (Hsa)
- fas (Fas cell surface death receptor): marker via orthology, IEA based on Fas (Rno)
- faslg (Fas ligand (TNF superfamily, member 6)): marker via orthology, IEA based on Faslg (Rno)
- gc (GC vitamin D binding protein): marker via orthology, IEA based on GC (Hsa)
- ifngr2 (interferon gamma receptor 2): implicated via orthology, IEA based on IFNGR2 (Hsa)
- il17a/f1 (interleukin 17a/f1): marker via orthology, IEA based on IL17F (Hsa); IEA based on IL17A (Hsa), IL17F (Hsa)
- il17a/f3 (interleukin 17a/f3): marker via orthology, IEA based on IL17A (Hsa), IL17F (Hsa); IEA based on IL17F (Hsa)
- il1rl1 (interleukin 1 receptor-like 1): implicated via orthology, IEA based on IL1RL1 (Hsa) | marker via orthology, IEA based on IL1RL1 (Hsa)
- il6 (interleukin 6 (interferon, beta 2)): implicated via orthology, IEA based on IL6 (Hsa)
- il7r (interleukin 7 receptor): marker via orthology, IEA based on IL7R (Hsa)
- lrrc3ca (leucine rich repeat containing 3Ca): implicated via orthology, IEA based on LRRC3C (Hsa)
- lrrc3cb (leucine rich repeat containing 3Cb): implicated via orthology, IEA based on LRRC3C (Hsa)
- ltc4s (leukotriene C4 synthase): implicated via orthology, IEA based on LTC4S (Hsa)
- mhc1uba (major histocompatibility complex class I UBA): implicated via orthology, IEA based on HLA-B (Hsa), HLA-C (Hsa)
- mhc1uma (major histocompatibility complex class I UMA): implicated via orthology, IEA based on HLA-B (Hsa), HLA-C (Hsa)
- mhc1zba (major histocompatibility complex class I ZBA): implicated via orthology, IEA based on HLA-B (Hsa), HLA-C (Hsa)
- mhc1zca (major histocompatibility complex class I ZCA): implicated via orthology, IEA based on HLA-B (Hsa), HLA-C (Hsa)
- mhc1zda (major histocompatibility complex class I ZDA): implicated via orthology, IEA based on HLA-B (Hsa), HLA-C (Hsa)
- mhc1zea (major histocompatibility complex class I ZEA): implicated via orthology, IEA based on HLA-B (Hsa), HLA-C (Hsa)
- mhc1zfa (major histocompatibility complex class I ZFA): implicated via orthology, IEA based on HLA-B (Hsa), HLA-C (Hsa)
- mhc1zja (major histocompatibility complex class I ZJA): implicated via orthology, IEA based on HLA-B (Hsa), HLA-C (Hsa)
- mhc2d8.45b1 (major histocompatibility complex class II d8.45b1): implicated via orthology, IEA based on HLA-DPB1 (Hsa), HLA-DRB1 (Hsa)
- mhc2dab (major histocompatibility complex class II DAB gene): implicated via orthology, IEA based on HLA-DPB1 (Hsa), HLA-DRB1 (Hsa)
- mhc2dbb (major histocompatibility complex class II DBB gene): implicated via orthology, IEA based on HLA-DPB1 (Hsa), HLA-DRB1 (Hsa)
- mhc2dcb (major histocompatibility complex class II DCB gene): implicated via orthology, IEA based on HLA-DPB1 (Hsa), HLA-DRB1 (Hsa)
- mhc2dga (major histocompatibility complex class II DGA gene): implicated via orthology, IEA based on HLA-DPA1 (Hsa)
- mhc2dgb (major histocompatibility complex class II DGB gene): implicated via orthology, IEA based on HLA-DPB1 (Hsa), HLA-DRB1 (Hsa)
- mpx (myeloid-specific peroxidase): marker via orthology, IEA based on EPX (Hsa)
- nos1 (nitric oxide synthase 1 (neuronal)): implicated via orthology, IEA based on NOS1 (Hsa)
- nos2a (nitric oxide synthase 2a, inducible): implicated via orthology, IEA based on NOS2 (Hsa)
- nos2b (nitric oxide synthase 2b, inducible): implicated via orthology, IEA based on NOS2 (Hsa)
- ormdl3 (ORMDL sphingolipid biosynthesis regulator 3): implicated via orthology, IEA based on ORMDL3 (Hsa)
- pde4d (phosphodiesterase 4D, cAMP-specific): marker via orthology, IEA based on Pde4d (Rno)
- pgap3 (post-GPI attachment to proteins phospholipase 3): implicated via orthology, IEA based on PGAP3 (Hsa)
- si:busm1-194e12.8 (si:busm1-194e12.8): implicated via orthology, IEA based on HLA-DPA1 (Hsa)
- tbx21 (T-box transcription factor 21): implicated via orthology, IEA based on TBX21 (Hsa)
- tnca (tenascin Ca): implicated via orthology, IEA based on TNC (Hsa)
- tncb (tenascin Cb): implicated via orthology, IEA based on TNC (Hsa)
- trpa1a (transient receptor potential cation channel, subfamily A, member 1a): implicated via orthology, IEA based on Trpa1 (Rno)
- trpa1b (transient receptor potential cation channel, subfamily A, member 1b): implicated via orthology, IEA based on Trpa1 (Rno)
- trpv1 (transient receptor potential cation channel, subfamily V, member 1): implicated via orthology, IEA based on Trpv1 (Rno)
- wdr36 (WD repeat domain 36): implicated via orthology, IEA based on WDR36 (Hsa)
- zgc:123107 (zgc:123107): implicated via orthology, IEA based on HLA-DPA1 (Hsa)

Disease: allergic asthma
An extrinsic asthma that is characterized by symptoms that are triggered by an allergic reaction caused by inhaled allergens such as dust mite allergen, pet dander, pollen and mold. The disease has symptom coughing, has symptom wheezing, has symptom shortness of breath or has symptom rapid breathing, and has symptom chest tightness.
Identifier: DOID:9415
Synonyms: extrinsic asthma with acute exacerbation; extrinsic asthma with status asthmaticus
Parent terms: is a respiratory allergy; is a extrinsic asthma
